microRNA set: neurotransmitter receptor transport to postsynaptic membrane
Species: Homo sapiens
Database: miEAA, miRPathDB GO Biological process mature

microRNAs (4):
hsa-miR-4700-5p hsa-miR-641 hsa-miR-4667-5p hsa-miR-8089
